# photoresponse recovery

Organism: Danio rerio
Source: Gene Ontology annotations
Aspect: biological process
Evidence codes: IMP mutant phenotype

The processes required for a photoreceptor to recover, following light activation, so that it can respond to a subsequent light stimulus. Photoreceptor recovery requires the shutoff of active participants in the phototransduction cascade, including the visual pigment and downstream signal transducers.

Genes annotated directly (2):
- grk7a (G protein-coupled receptor kinase 7a): acts upstream of or within, IMP PMID:30372740; IMP PMID:36273582
- rcvrn3 (recoverin 3): acts upstream of or within, IMP PMID:26246494

Identifier: GO:0036368
Parent terms: is a response to light stimulus
